Transcription factor: ZIM3 (zinc finger imprinted 3)
Species: Homo sapiens
Database: ChEA3 tissue library, heart
Content: genes co-expressed with the factor in samples of this tissue

Co-expressed genes (300):
LINC03042, MS4A10, CNR2, GRAMD4P3, ZNF716, MTHFD2P1, PABIR3, CMB9-22P13.1, MRPL37P1, CATIP, CCDC142, IHO1, SLC9B1, INGX, MSANTD1, CCT6B, RPL23AP50, CD3G, AL772307.1, RPS2P45, CDKL1, SFI1, CTC-454I21.3, RP11-844G16.1, RBM22P2,
CA6, TRIM72, IL23R, IGHVII-44-3, CHST5, CTD-2265D6.2, ZNF791, SLC35G6, GBP1P1, DBP, AC004980.7, MOGAT3, CSKMT, TAF1L, AC074367.1, ADRB2, HMGN1P14, RP11-195B21.3, CICP27, ABCB5, TMEM105, RP13-198D9.4, RHBG, AC104389.1, PCNX2,
RP11-358L22.2, RFESD, UBAP2, CTD-2554C21.1, PMS2P7, ANKS4B, SEPTIN1, SDR42E2, PMS2P2, IZUMO2, PPM1N, TRAF6, EIF4A2, NEK8, SMIM11B, GBX1, SCUBE2, AC004386.4, RP11-216M21.1, H2BC6, RP11-354K4.1, DNAJB5P1, UST, PSG2, AL590235.1,
H2BC15, RP11-154D6.2, CTB-134H23.3, PUS1, RP11-628J14.1, SEMA4A, RP11-701H24.9, RP11-665C16.1, RPL7AP64, RBMX, TSPYL6, IL10, ZNF586, RP11-618P17.4, UBTFL11, CDNF, AL354828.2, PRSS40A, KLHL35, RP11-540D14.8, ARIH2OS, KCTD9P1, RP11-43P5.1, SFXN5, RP11-58E21.1,
RP11-478C6.1, MTND5P12, CTD-2651B20.5, C12orf57, IL32, MRPL55, CTD-2006C1.13, AD000671.6, ANKRD34A, ZNF324B, GPLD1, SETP5, IL12RB1, BLTP3A, RP11-346I3.2, CCDC90B, GPR82, C17orf67, CYB5D2, SNHG33, RP11-578F21.6, MISP, CHUK, METTL14, TMEM78,
RP11-333E13.4, CTC-325H20.7, LNP1, ZSCAN23, RNF43, RANBP1, HIGD2B, SLU7, NUDT13, MTHFR, TERB1, ZNF599, CTD-2192J16.24, SCRT1, HELZ2, SEPTIN7P9, NOP58, RHOXF2B, RP11-809N15.3, RP11-483G21.3, C10orf62, ARL17B, ETV2, H2BC8, SLC6A14,
TNFSF13B, C2, SNHG32, HERC2P5, COG8, HERC2P8, BNIP3P37, RP11-475E11.9, RP11-730A19.5, SLC60A2P1, LPXN, RPL14P1, RPS6P20, RBM14-RBM4, GDPGP1, ACKR2, SNX29P2, GPR21, WHAMM, SLC16A14, NIFKP4, HSD17B7, RETN, PXT1, AC069542.1,
CCDC134, DPF3, CLDND2, RP5-1049N15.2, CTD-3006G17.2, EMX2, CA5A, ZNF547, P2RY13, SLC36A3, ACTL10, GDF9, IGKV3D-15, TMEM45B, HES1, CCDC163, GPR35, AL645728.1, CEP83, AL132640.1, TNFSF9, H3C10, AGTR2, TBC1D8B, FCGBP,
RPL18AP3, AL353898.1, H4C15, TASL, H4C16, RP11-102M11.1, FCRL2, CFAP54, TTC39C, ZBED8, IL23A, HDAC4, ARID5B, RPL29P25, UBTFL9, HSD17B7P2, AC008759.1, MAGED4, CCAR1, AHSP, C19orf48P, RP11-767L7.1, CCL22, ZNF570, RP4-701O16.5,
CTD-2290C23.1, AC074019.2, BTN2A3P, AC016712.1, ZNF628, NECTIN4-AS1, EIF1AX, RPH3A, SLC23A1, TTC33, AC007347.1, AL590762.11, ZNF333, ASB3, SAG, DKC1, PRR23C, AC017081.1, AC017081.3, AC004824.1, AC004824.2, ELOCP33, GPR85, AL691477.1, RP11-2I17.1,
DMBT1L1, H2BC12L, HNRNPA1P12, RP11-114H7.1, CH17-60O17.11, IGHVII-44-2D, CHST8, WBP1, SUMO2P17, SLC6A10P, TUBA5P, RP11-293B7.1, C2CD4B, IBA57, MEI1, B9D1, RP11-44M6.3, RP11-211G3.2, CTB-159G17.3, AC090154.1, MTMR12, TRO, AC005086.2, OR7E94P, SPATA1,
RP11-460G11.2, RP11-583F2.1, RP11-449L13.2, RP11-119H12.3, RP11-231P20.6, ZBTB16, LRRC37A5P, NAP1L5, AC003682.17, AC111200.2, IL5RA, U91328.2, RP11-77H9.1, LEKR1, ELL2P1, CLNK, AC073657.1, ZC2HC1C, RAD51AP2, ST20-MTHFS, NDE1P2, IGHVII-20-3, GTF2IP11, RP11-93O17.2, AC131263.1
